Organism: Homo sapiens
Source: Enrichr library DisGeNET
Set type: genes associated with a disease
Resource: https://www.disgenet.org

Genes (16):
- TNF (tumor necrosis factor)
- GOT2 (glutamic-oxaloacetic transaminase 2)
- APOE (apolipoprotein E)
- SOD1 (superoxide dismutase 1)
- TLR9 (toll like receptor 9)
- IL5 (interleukin 5)
- ICAM1 (intercellular adhesion molecule 1)
- CCL3 (C-C motif chemokine ligand 3)
- IFNG (interferon gamma)
- IL13 (interleukin 13)
- SPP1 (secreted phosphoprotein 1)
- MAPK14 (mitogen-activated protein kinase 14)
- RNASE3 (ribonuclease A family member 3)
- TGFB1 (transforming growth factor beta 1)
- IL10 (interleukin 10)
- NOS2 (nitric oxide synthase 2)

Set: Schistosomiasis mansoni
